# oxygen sensor activity

Organism: Nakaseomyces glabratus CBS 138
Source: Gene Ontology annotations
Aspect: molecular function
Evidence codes: IEA electronic annotation

Binding to and responding, e.g. by conformational change, to changes in the cellular level of oxygen (O2).

Genes annotated directly (2):
- CAGL0J02816g: enables, IEA
- TDH3 (glyceraldehyde-3-phosphate dehydrogenase (phosphorylating) TDH3): enables, IEA

Identifier: GO:0019826
Parent terms: is a molecular sensor activity
